Organism: Mus musculus
Source: Gene Ontology annotations
Aspect: biological process
Evidence codes: NAS non-traceable author statement

Genes annotated directly (11):
- Chmp1a (charged multivesicular body protein 1A): involved in, NAS PMID:16505166
- Chmp1b (charged multivesicular body protein 1B): involved in, NAS PMID:16505166
- Chmp1b2 (charged multivesicular body protein 1B2): involved in, NAS PMID:16505166
- Chmp2a (charged multivesicular body protein 2A): involved in, NAS PMID:16505166
- Chmp2b (charged multivesicular body protein 2B): involved in, NAS PMID:16505166
- Chmp3 (charged multivesicular body protein 3): involved in, NAS PMID:16505166
- Chmp4b (charged multivesicular body protein 4B): involved in, NAS PMID:16505166
- Chmp4c (charged multivesicular body protein 4C): involved in, NAS PMID:16505166
- Chmp5 (charged multivesicular body protein 5): involved in, NAS PMID:16505166
- Chmp6 (charged multivesicular body protein 6): involved in, NAS PMID:16505166
- Chmp7 (charged multivesicular body protein 7): involved in, NAS PMID:16505166

Complexes and other annotated entities (2):
- ESCRT-III complex, variant Chmp1b2: involved in, NAS PMID:16505166
- ESCRT-III complex, variant Chmp1b1: involved in, NAS PMID:16505166

GO term: vesicle fusion with vacuole
The joining of the lipid bilayer membrane around a vesicle with the lipid bilayer membrane around the vacuole.
Identifier: GO:0051469
Parent terms: is a vesicle fusion; is a vacuole fusion
